# pm2VR

Organism: Caenorhabditis elegans
Source: WormBase anatomy annotations

Pharyngeal muscle cell (nucleus)

Genes expressed here (1):
- ceh-2 (Homeobox protein ceh-2): WBPaper00005973

Identifier: WBbt:0004327
Parent terms: is a pm2 precursor
